Relations of Homo sapiens ALAD in MSigDB transcription factor motif sets, through Pathway Commons

ALAD has its expression controlled by ELK1; MAZ; SP1.